MASP1 (Homo sapiens): relations recorded in MSigDB transcription factor motif sets

MASP1 has its expression controlled by ESR1; ESRRA; FOXA1; FOXJ1; FOXO4; GATA1; GATA3; GATA6; JUN; LEF1; LMO2; MYOD1; NFE2L2; NR3C1; REPIN1; SF1; TCF3; TFAP4.